# lung benign neoplasm

Organism: Danio rerio
Source: Alliance of Genome Resources disease annotations
Evidence codes: IEA electronic annotation

Associated genes (1):
- kras (KRas proto-oncogene, GTPase): implicated via orthology, IEA based on KRAS (Hsa)

Further genes annotated to more specific terms (1):
- anapc2 (anaphase promoting complex subunit 2)

Identifier: DOID:3683
Synonyms: tumor of the lung
Parent terms: is a respiratory system benign neoplasm; is a Lung Neoplasms
Child terms with annotated genes: lung adenoma (1)
